Organism: Homo sapiens
Source: Gene Ontology annotations
Aspect: cellular component
Evidence codes: IDA direct assay; IEA electronic annotation; IGI genetic interaction; ISS sequence or structural similarity

Genes annotated directly (3):
- ALG5 (ALG5 dolichyl-phosphate beta-glucosyltransferase): is active in, IGI with UniProtKB:P40350 PMID:10359825
- EPM2A (EPM2A glucan phosphatase, laforin): located in, IDA PMID:11001928
- GNRH1 (gonadotropin releasing hormone 1): located in, IEA

Genes annotated directly: located in, ISS (4):
RPS26, RPL27, RPS28, RPS29

GO term: cytoplasmic side of rough endoplasmic reticulum membrane
The leaflet of the rough endoplasmic reticulum membrane that faces the cytoplasm, including any protein embedded in, attached to, or peripherally associated with it.
Identifier: GO:0098556
Parent terms: is a cytoplasmic side of endoplasmic reticulum membrane; part of rough endoplasmic reticulum membrane
